Gloeophyllum trabeum: curated Gene Ontology annotations
Source: UniProt-GOA
Evidence codes: IDA direct assay

extracellular region (cellular component, GO:0005576)
- P84195 (Endo-1,4-beta-xylanase Xyn10A): located in, IDA PMID:15870328
- P84194 (Endoglucanase Cel5A): located in, IDA PMID:15870328
- P84196 (Endoglucanase Cel12A): located in, IDA PMID:15870328

cellulase activity (molecular function, GO:0008810)
- P84195: enables, IDA PMID:15870328
- P84194: enables, IDA PMID:15870328
- P84196: enables, IDA PMID:15870328

endo-1,4-beta-xylanase activity (molecular function, GO:0031176)
- P84195: enables, IDA PMID:15870328

cellulose catabolic process (biological process, GO:0030245)
- P84195: involved in, IDA PMID:15870328
- P84194: involved in, IDA PMID:15870328
- P84196: involved in, IDA PMID:15870328

xylan catabolic process (biological process, GO:0045493)
- P84195: involved in, IDA PMID:15870328
